# epigenetic regulation of gene expression

Organism: Macaca mulatta
Source: Gene Ontology annotations
Aspect: biological process
Evidence codes: IBA biological aspect of ancestor; IEA electronic annotation

A process that modulates the frequency, rate or extent of gene expression through chromatin remodeling either by modifying higher order chromatin fiber structure, nucleosomal histones, or cytosine methylation of DNA. Once established, this regulation may be maintained over many cell divisions. It can also be heritable in the absence of the instigating signal.

Genes annotated directly (1):
- ZNF335 (zinc finger protein 335): involved in, IBA; IEA

Genes annotated directly: involved in, IBA (10):
EHMT1, EHMT2, HDAC11, HDAC3, HDAC4, HDAC5, HDAC7, HDAC9, KDM1A, METTL23

Genes annotated directly: involved in, IEA (23):
- PHF19 (PHD finger protein 19)
- MSL2 (MSL complex subunit 2)
- GLMN (glomulin, FKBP associated protein)
- MACROH2A1 (macroH2A.1 histone)
- MECP2 (methyl-CpG binding protein 2)
- GPX1 (glutathione peroxidase 1)
- CTCF (CCCTC-binding factor)
- KMT2E (lysine methyltransferase 2E (inactive))
- TET3 (tet methylcytosine dioxygenase 3)
- RNF168 (ring finger protein 168)
- RNF2 (ring finger protein 2)
- KDM1B (lysine demethylase 1B)
- EZHIP (EZH inhibitory protein)
- KMT2A (lysine methyltransferase 2A)
- PHB1 (prohibitin 1)
- KDM5A (lysine demethylase 5A)
- SIRT7 (sirtuin 7)
- TET2 (tet methylcytosine dioxygenase 2)
- TDG (thymine DNA glycosylase)
- SIRT2 (sirtuin 2)
- CGGBP1 (CGG triplet repeat binding protein 1)
- NAP1L2 (nucleosome assembly protein 1 like 2)
- TET1 (tet methylcytosine dioxygenase 1)

Further genes annotated to more specific terms (179):
A0A5F8AB41, A0A5F8ART4, AICDA, ALKBH1, ALKBH4, APEX1, APOBEC2, ARB2A, ARID5B, ASH2L, ATAD2, ATAD2B, ATF2, ATF7IP, ATRX, BAHD1, BAP1, BAZ2A, BAZ2B, BEND3, BRD7, C19H19orf84, CBX1, CBX3, CBX5,
CDYL, CENPV, COMMD3, COX14, CREBZF, CTCFL, DDB1, DNMT1, DNMT3A, DNMT3L, DOT1L, DPPA3, DPY30, EED, EGR1, EP300, EZH1, EZH2, F6PS34, F7C6W4, FAM47E, FKBP6, G2E3, GABRB3, GLYR1,
H1-0, H1-2, H2AB3, H2AC1, H2AC12, H2AC13, H2AC14, H2AC16, H2AC20, H2AC21, H2AC6, H2AC8, H2AJ, H2AX, H2AZ2, HAT1, HDAC1, HDAC2, HDAC6, HELLS, HEMK2, HMGA2, HNRNPK, HNRNPU, IFI16,
JARID2, KAT7, KAT8, KMT2D, KMT5A, LBR, LHX2, LMNA, LMNB1, LMNB2, LOC695847, LOC705273, LOC713490, LRIF1, MACROH2A2, MAEL, MBD1, MBD2, MBD3, MBD3L1, MEN1, METTL3, MORC2, MPHOSPH8, MTA1,
MTF2, MYOCD, NOC2L, NRDE2, OGG1, PADI2, PCGF3, PCGF5, PCID2, PHF1, PHF2, PIWIL1, PIWIL2, PPHLN1, PPM1D, PRMT3, PRMT7, RB1, RBBP5, RBM15, RBM15B, RIF1, RLIM, RRP8, RSF1,
SAMD7, SDR16C5, SETDB1, SGF29, SIN3A, SIRT1, SIRT6, SMARCA1, SMARCA2, SMARCA4, SMARCA5, SMARCAD1, SMARCB1, SMARCD1, SMCHD1, SMYD5, SPEN, SPHK2, SPI1, SPOCD1, SPTY2D1, STPG4, SUV39H1, SUV39H2, SUZ12,
TASOR, TASOR2, TDRD1, TDRD3, TDRD5, TDRD9, TFAP2C, TNP1, TNRC18, TP53, TRIM28, TRIM37, TRMT112, UBR2, UBR5, UHRF1, UHRF2, USP7, VPS72, WBP2, WDR5, YTHDC1, ZDBF2, ZFP57, ZNF304,
ZNF445, ZNF512, ZNFX1, ZNHIT1

Identifier: GO:0040029
Synonyms: regulation of gene expression, epigenetic
Parent terms: is a chromatin remodeling; is a regulation of gene expression
Child terms with annotated genes: sex-chromosome dosage compensation (18); epigenetic programming of gene expression (16); negative regulation of gene expression, epigenetic (141); positive regulation of gene expression, epigenetic (47)
